# CEP104

Organism: Homo sapiens
Source: miEAA, NPInter precursor

microRNAs (3):
hsa-mir-1301, hsa-mir-148a, hsa-mir-148b
